Organism: Mus musculus
Source: NCI-Nature Pathway Interaction Database, Enrichment Map gene sets
Note: members projected from human orthologs

Genes (22):
- Akt1 (Akt serine/threonine kinase 1)
- Arrb2 (arrestin, beta 2)
- Boc (BOC cell adhesion associated, oncogene regulated)
- Cdon (cell adhesion associated, oncogene regulated)
- Dhh (desert hedgehog)
- Gas1 (growth arrest specific 1)
- Gli2 (GLI-Kruppel family member GLI2)
- Grk2 (G protein-coupled receptor kinase 2)
- Hhat (hedgehog acyltransferase)
- Hhip (Hedgehog-interacting protein)
- Ihh (Indian hedgehog)
- Lrp2 (low density lipoprotein receptor-related protein 2)
- Lrpap1 (low density lipoprotein receptor-related protein associated protein 1)
- Pik3ca (phosphatidylinositol-4,5-bisphosphate 3-kinase catalytic subunit alpha)
- Pik3r1 (phosphoinositide-3-kinase regulatory subunit 1)
- Ptch1 (patched 1)
- Ptch2 (patched 2)
- Pthlh (parathyroid hormone-like peptide)
- Shh (sonic hedgehog signaling molecule)
- Smo (smoothened, frizzled class receptor)
- Stil (Scl/Tal1 interrupting locus)
- Tgfb2 (transforming growth factor, beta 2)

Pathway: Signaling events mediated by the Hedgehog family
